lipoprotein transport (GO:0042953)
Mus musculus, miEAA, GO Annotations indirect mature

microRNAs (26):
- mmu-miR-122-5p
- mmu-miR-132-3p
- mmu-miR-146a-5p
- mmu-miR-181a-5p
- mmu-miR-201-5p
- mmu-miR-212-3p
- mmu-miR-27a-3p
- mmu-miR-27b-3p
- mmu-miR-29a-3p
- mmu-miR-329-3p
- mmu-miR-34b-5p
- mmu-miR-3569-3p
- mmu-miR-362-3p
- mmu-miR-381-3p
- mmu-miR-421-3p
- mmu-miR-452-3p
- mmu-miR-466f-3p
- mmu-miR-466i-3p
- mmu-miR-467f
- mmu-miR-499-3p
- mmu-miR-505-3p
- mmu-miR-539-3p
- mmu-miR-669b-5p
- mmu-miR-669m-3p
- mmu-miR-683
- mmu-miR-717
